hypophysis (part 1 of 3)
Sus scrofa, TISSUES (Jensen lab), experiments channel; confidence from 1 to 5

A small oval endocrine organ that is attached to the infundibulum of the brain, consists of an epithelial anterior lobe joined by an intermediate part to a posterior lobe of nervous origin, and produces various internal secretions directly or indirectly impinging on most basic body functions.

Identifier: BTO:0001073
Parent terms: is a endocrine gland; part of cerebellum
Aspect: BrendaTissueOBO

Genes annotated directly: confidence 0, Array (3454):
SMARCD2, PPP1R13L, PLPP7, SLU7, CWH43, RPTOR, PACC1, CCDC137, METTL21A, VTI1B, K7GRN6_PIG, MAGEL2, SYPL2, COPS8, TUBGCP4, PIF1, ITGAL, LRRIQ3, FLVCR1, POLB, HS6ST3, ERMARD, GADD45B, DDX60, VWA2,
SERPINA5, DHX29, TRIM65, OMD, RELL1, SATB1, BAP1, ANKRD60, SLC1A7, FCGBP, GTPBP10, LOC100514282, STK10, MSMB, COP1, CYC1, PM20D2, KRT25, PRKN, ZNF25, SLC28A1, PRKAA2, TCTN3, PRDX4, ST3GAL4,
HMGN3, CCN4, ZNF451, UBTD1, PRKD2, UCK1, VRK3, KRT75, CERT1, DNM1, TAF10, PRSS22, FRMD1, RAB4B, C1GALT1, GDPD2, CTF1, TP53, TFCP2L1, MN1, NDUFB1, BPHL, CAMKV, SMUG1, TELO2,
CRTC3, TMEM239, AQP5, ANGPTL2, MOV10, HOXB5, SELP, LGALS7, RPL27A, PHACTR1, LOC100625810, CCNG2, CLEC2B, ISCA2, WDR77, PDE12, MEGF8, KIF3B, FLNC, ATR, IFT43, SCYL3, PSD, SIRT1, COQ8A,
SLC30A3, TMEM229B, ZNF335, TTLL4, XRCC5, KLHDC7B, BCAR3, DRC2, ATP6V1D, LOC100515643, ROBO4, CKMT1A, SMYD4, IGF2BP2, TMEM151B, ADAM11, NR1H2, PABIR2, CASZ1, BCL6B, HIVEP2, CDKN2AIP, ADAMTS19, STX1A, STK26,
SLC25A37, LOXL2, AVPR1B, DPYD, SARNP, ZNF184, SCNN1D, STBD1, SLC39A8, TSPO2, LOC100620339, MST1R, GTF2H3, TRIM14, WDR43, LOC100524156, LOC100514860, FLYWCH1, CDK5R1, SYT14, PDXK, KHNYN, PSMD3, LOC100153366, MAP1LC3A,
PPP1R35, SYNGR3, DYRK2, OGFOD3, LOC100518301, RNF40, SLC24A3, GNL1, ADRA1B, ZNF831, CCDC69, CRABP2, ARHGEF16, PRSS36, TRAPPC11, HMGA2, SAV1, CCDC126, KCTD9, LRP8, FTSJ1, LOC100152428, MIR149, LRRK1, RPL3,
TRUB2, TWF2, ZNF662, CRYM, STRADA, CAPN5, AURKB, NHSL2, GULP1, SGF29, A0A5G2R6Z1_PIG, LOC100620277, SGCZ, VASH2, NDUFA1, EDDM3B, P3H1, CD180, ABHD17C, RGS17, ZNF687, P4HA2, ZNF630, F1RF63_PIG, EMILIN1,
SLC35F6, CDKN3, LOXL4, QSOX1, ALKBH8, FGGY, MARVELD3, NABP1, NUF2, GYPA, NENF, GUF1, GGA2, SH2D3C, CLDN17, POU6F2, POU3F4, LOC100156611, TBX15, RBM12B, DPM2, PHYHD1, GPC4, TMEM108, SNTA1,
PNPLA4, FHL3, SNTB1, ENOSF1, ORAI3, SETD6, GLDC, ASL, C3H16orf96, A0A5G2R0J5_PIG, PITX3, DVL1, NUDT13, ORAI2, KLHL35, FAM185A, SEMA4F, FBP1, CISH, KCNJ13, GPX8, CCN1, HK3, COL13A1, SLC26A1,
SEMA3C, BCORL1, ZNF23, PGAM5, ELAVL2, ANGPTL7, DCPS, FBXL18, ELAC1, BZW2, FASTKD4, AHR, IL4R, TLCD3B, MNX1, LCK, ARID5A, DHRS13, CCN5, ZC3H12B, AKT1S1, CLCC1, CCDC61, PRDM12, GASK1A,
PCDH1, HYPK, ZNF35, ZNF283, RPS6KA3, PYM1, SNX20, SLC35F3, TSFM, ADAM12, KCNK17, GPATCH4, NUS1, MPI, SPRED3, WRAP73, NUDT5, PACS1, PPP1R3D, PPP1R21, WAP, TOR4A, PRLR, ART1, AP1S1,
UBR7, SS18L2, BCOR, MARCHF8, PML, OASL, SULF1, MSX1, DALRD3, RAB27B, MFAP3, LGALS3, MIR210, PLCD4, MAMDC4, GUCY2D, TFF2, OXNAD1, MED8, ALDH1L1, TNFRSF12A, RAD9B, SLFNL1, CD93, WDR45,
TXLNG, UTP14A, MCRIP2, ANKRD11, GNB1L, ssc-miR-28-5p, HNF1B, TSPAN9, PLAGL1, SLC33A1, EPB41L5, RAI2, PFKFB1, METTL24, DENND2A, TFPI, PDGFA, NR2C1, URM1, ESPNL, SORBS3, SFSWAP, XRCC1, LOC100514356, MRPS5,
TRIM35, USP5, ANO9, PEX3, LOC110258087, GPR183, TOR2A, NOS2, TMEM204, DHTKD1, EIF4ENIF1, DNAJC18, STIP1, RNF149, STUB1, LOC396787, MIR342, OPRK1, TPX2, MED10, HMOX1, ADPRH, DIRAS3, ANGEL2, ADAMTSL1,
PALS2, TMEM107, PRKRA, DAPL1, STK16, BAIAP2, FGF13, NKIRAS1, GGA3, PDRG1, ABTB1, PCSK9, GFRA2, CASS4, PERM1, RBM42, NMRK1, TEAD3, CDC42BPB, STARD13, DHX57, ZNF76, MAPKAPK2, SLC20A2, TMEM242,
ADAMTS5, HBM, OMA1, WNT10B, SLC45A2, RASL12, BSPRY, DYNLT3, ASB8, KDM6B, OSTC, RAD54L2, TCHHL1, GLRX3, SLC68A1, MTARC2, MED27, GRHPR, NDUFA5, ABHD11, GPRASP1, KCNG1, LRRC15, MTMR4, IHH,
CACNG6, KCNJ14, SPATA20, ZBTB35, STX18, PCSK5, LIN52, STIL, NOP2, THAP12, PCID2, CHMP6, DHX36, LOC100517129, PROCR, CKM, CCNJ, LCA5, ISOC2, KCNA3, B4GALT3, IGDCC4, LOC100522130, ATP8B2, MIR204,
MRPL24, MYO18B, LOC641352, MAP7D3, HS1BP3, RBM15B, ELMOD1, CACNA2D1, ADA, WFDC3, FBXO4, ANTKMT, FKBP1B, LOC100525318, CFAP65, SEPTIN9, DDX4, MAP3K20, CCDC102A, UGGT2, MOB4, FAM135B, RHOD, SPTLC3, LOC110261043,
MAN1C1, SCN1B, MNDA, SLC27A4, PMEPA1, AIFM1, GHR, TIGAR, TLK2, TUBB1, NDUFA3, ZNF541, CRTAC1, ZNF648, FAM131B, RPUSD3, PCED1A, GRAMD2B, DHFR, C6H19orf33, SCO2, PTPRE, RHOBTB1, ZNF839, ADCY6,
C19orf12, PRKG1, PREB, SH2D4B, ATP6V1B1, SLC38A10, TOM1L1, TMPRSS5, RPL27, TLR8, PPM1E, TMED4, GFRA4, MON1A, GAREM1, CREB3L4, TRIM7, LOC100156062, PLEKHO1, GSDMD, LOC100513517, F1RXJ8_PIG, SMC1A, LOC100624226, PRDM10,
ZBTB18, TNS2, ADAMTS6, GLP1R, LOC100514986, EBNA1BP2, DHX40, PIGQ, SIRPB2, DEPP1, TRIM41, DCBLD2, SCAND1, METTL2A, SLC45A4, NGFR, GTF2H2C, TIMM10B, RENBP, RPL38, C8orf34, HHAT, CTCFL, EFNA5, ZNF830,
CEP57, MIR192, SECISBP2, LHX8, ANP32E, SCN4A, WNT4, KNDC1, NNT, HIVEP1, OTUD7A, EFL1, CFAP20, EEF1E1, SLC2A4, CRY1, IFT74, DBNDD1, HMGXB3, RBPMS2, SYN1, DTX1, RMDN3, MYL1, TMEM42,
MED24, ACOT13, ELMOD2, DCTN3, CBX8, CDH16, SLC2A7, RWDD3, NDUFAF7, GC, C1orf210, CXXC1, RAB19, VRK1, GAA, KRIT1, REPS2, WNT7A, KMT2B, RRN3, TMEM170B, MRPL12, CCDC120, ATP6V0A4, UTP18,
PEX13, SLC16A12, LOC100519473, PIP5KL1, OXCT1, FAM171A2, CXCL16, BCL2L13, TRIM4, CUX1, TRIM25, CRACR2A, ASTN1, RFWD3, XPO4, EXO5, C9orf131, ABCG5, LOC100620521, CCDC71, LOC100512873, MAP6, RIPOR1, MIR1285, PAK3,
TMEM101, CYTIP, DUSP28, LRRC38, ZNF629, NUBPL, LETM1, ARHGAP36, DGKZ, CEBPD, SEMA4C, TGDS, RNF121, MRPL46, MAP3K8, LOC100520342, LSM2, RIPOR2, HAUS7, LRRC73, DDX21, PCGF6, BIVM, ATF5, SELL,
COLGALT2, IMMP2L, TRMT2B, DOCK11, FHDC1, BANK1, ZNF277, ASAP2, LOC100156664, TRIP4, DLST, ZGPAT, RAD54B, GNA14, LOC110258642, TAF1B, LOC100520992, TUBGCP5, TOMM40, GGH, MINPP1, CEP126, PLAG1, EIF3M, VENTX,
ARHGAP4, NID2, KCNH2, GDPD5, NARS2, ZBTB8A, CNOT6, TTC31, BTBD17, ECRG4, ADCY2, CCDC30, SLC19A1, EEF2K, IL2RG, ATG14, HSD11B1L, FAM177A1, TAF11, PRPF3, CCNC, OR51E1, AKR1B1, C15H2orf69, C11orf1,
RUVBL2, MRPL35, VAMP1, ANXA8, CCL24, AKAP10, MRPS27, GGPS1, IGFBP2, FGR, MCRS1, ARHGAP30, TRAF5, TMEM176A, SLC25A34, IGFALS, LMO7, ZSCAN31, CACNG5, CACNA1I, GRTP1, MRPL22, RAMP1, SAMD14, CIITA,
PPIH, ASXL1, CFAP100, MRPS31, HPSE2, RTCA, MIR205, DAP3, A0A287ARF8_PIG, TXNRD3, SART3, NSUN4, PGAP3, MRPL14, BNC2, ANKS1A, FXN, PHF14, MACO1, CLDN14, MPP2, MIR324, SLC5A6, HMGCL, ATP5ME,
TEX14, CAV2, SP6, TSC2, TM4SF18, TAF1A, RP1L1, HSPG2, EFNB3, IL17RC, F1SUX2_PIG, CROT, F1S1H9_PIG, LOC100153093, DMRTA2, E2F3, LRRC71, CEP128, UTP25, ABCC10, TNFSF15, PPP4R4, SNAP29, CLK3, POLR1H,
AZIN2, SAL1, PARS2, SLC37A1, DCAF12, RIPK4, ARHGEF25, ZBBX, PSMD9, F1SF13_PIG, DUSP5, TDRD1, GALT, FAH, PJA1, C2CD3, MDFI, STAP1, ZBTB37, ZNF438, COL9A2, CDH23, GRIK5, TRPM6, UNC50,
TCTN2, DMRTB1, PHC1, PHTF1, GLMP, XRRA1, POU2AF1, SIGLEC5, EFNB2, GGTA1, QRFP, C2CD2, S1PR3, HHIPL1, N4BP2, RBM38, RRM2B, MIR124A-2, CLIC5, RACGAP1, PLK3, RNPEPL1, GTF3C1, A0A287AW63_PIG, TIMM22,
CIDEA, CD80, PPP6R3, ZBTB7B, ABCF2, RPP25L, TFEC, ZNF174, NCAPD3, RALGPS2, BST1, BTC, RSRC1, RUBCNL, CLEC11A, PAAF1, FOXP4, FGF12, TNFRSF1A, MMS22L, PLCG1, DYRK3, CFP, C1orf53, WASF1,
THUMPD2, NKX2-1, ANKMY2, F1RXJ3_PIG, TMEM140, ITGA9, UFD1, NDUFAF3, PTPN18, SLC4A10, MRPS18B, SNX10, HAVCR2, NUP93, DET1, ADRA2A, LMBR1L, JMJD6, TBC1D10A, PDCD2L, SLC36A4, BIN3, GPN1, VPS26C, OSBPL3,
HCRT, KCNC3, TMEM120B, FIBIN, PSD3, SFXN3, CD247, HOXB6, SPDL1, OSGEPL1, ASAP1, CDK3, CITED4, IMPA1, HTT, PCYT1B, ANKS1B, GPR83, ATP13A4, PKLR, EML2, NUFIP1, PRRT2, COX17, LOC100524737,
TRAF3, JUNB, ODF2L, PGM3, CDC42EP3, PRPSAP1, GOLGA2, DIPK2A, SLC25A53, SYNE2, MTERF1, FOXP2, SCUBE2, WDR3, COMMD8, METAP1D, PPP2R5A, KITLG, GMDS, MPLKIP, TMEM126B, FLRT2, PCLO, ILDR2, TBC1D10B,
HIPK4, TIPE3, ZNF385B, ADCK2, PPP1R1C, EGFL7, CYP39A1, RPUSD1, SMC2, NIP7, RHBDD3, DNAH10, UBA7, ANKS3, PTPRT, SORCS3, RGS22, TTC7A, FAM217B, PRICKLE2, TMEM154, DGAT1, CNTN6, TRIM21, RGP1,
IFNAR2, ATG16L1, RDH14, EXOSC1, HAT1, STYXL1, CCDC9, EVI5L, PPARA, NOC4L, GABRB2, DYNC2I1, SELENOO, ZNF2, RPAP3, CASTOR1, CPEB1, DZIP1, CCDC136, CENPC, ZNF48, CDC37L1, WDR27, PICK1, KCP,
GRIN2B, COX18, HAND2, CAMSAP1, PRSS23, UNC80, GOPC, NDUFB6, SPRY1, RANBP17, HOXC13, PDIA2, DTX3L, MIR146B, RRS1, HCST, TRAF7, PLEKHH2, TRMT9B, ST6GALNAC4, REV1, IQUB, NGDN, FAM193A, ZNF217,
KRT82, KCNK15, TTF2, ASAH2, FXYD3, PRPSAP2, RFK, CTRL, CFAP36, BCL11A, MT1A, TSSK4, PAQR4, TIMM29, LOC100520042, OTX2, LNX2, DPH6, CAMK1D, GUCY1A1, ZNF467, LOC110255221, F1RI37_PIG, MINDY4, FOXE3,
SLC35E2, SCNN1A, SGMS2, AK8, BLVRA, IFT88, STS-2, FOXA3, RPS6KA1, CLEC19A, TTC27, HEMK1, ECM1, NRK, LOC100512926, LOC100520491, TBX19, SHROOM3, SAMD5, LTBR, TOR1AIP2, POLG, DACT1, PHF23, KDM1B,
FAM53C, KRTCAP3, LOC110255217, GEMIN2, PAPSS2, GARIN1A, PTCH1, ZBTB26, RBM19, IER3IP1, RIPK1, CCDC85A, LAMC3, GRAMD2A, SHC1, WRNIP1, CCNQ, NEK5, USP47, GSTK1, EPHB3, ARK2C, RAD51C, F1RN91_PIG, SCN7A,
DOCK2, LOC100515551, CGREF1, EFS, RUFY4, SERPINB8, NICOL1, TRPC4, MIR181C, KBTBD7, ZNF79, MON1B, BOLA3, ATG2A, MAGEF1, METTL4, GON4L, NUDC, MYCL, ANGPT1, NDUFS6, REXO5, LMNA, DCLRE1B, ABCF1,
SNED1, CFAP70, EXD3, DNAJC28, PTPN3, DNASE1, MRM3, FAM81A, EEF2KMT, COPS7A, UNKL, MIRLET7A-1, DUSP15, ALPK1, ZNF567, LIN7B, PAPOLG, PNO1, SPRYD3, PLAUR, LPP, EFCAB6, GOLGA5, ZW10, EMID1,
NRIP1, MEOX1, BCKDHB, PPP2R5D, FTH1, UBE2QL1, APEH, BEND6, FAM78B, LOC100516891, SNRPA1, C2orf49, MAL2, EFR3B, POLR1E, BCL7A, B4GALT2, ST6GAL2, PRKCG, TAF13, FANCL, KCTD10, PHF1, BAG2, H2AW,
SH3TC2, RABL6, LOC100519177, ATXN7L3, PCGF3, CCDC24, DOK1, ARHGEF10L, PHYKPL, SLC30A8, RHEB, MCU, PLXND1, C1QL3, OR10S1, CCDC74B, VPS16, CD68, SLC26A6, TBC1D14, LOC100153913, NPHP1, CNPY2, ITGB1BP2, BARD1,
ZDHHC23, TRIM26, ECHDC2, MAD2L1, PRKDC, CCL21, POSTN, MEOX2, RPS11, MME, STARD10, C2orf72, POFUT1, DERL3, SV2B, KASH5, THOC6, DDX23, STK33, SPATA6L, LRRFIP2, CXorf38, APBA1, ASTE1, NKX2-8,
PRKAB1, ZNF689, SASH1, SDR39U1, ADI1, RANBP6, MTMR14, DSN1, GGT5, LRRFIP1, ATRIP, NDUFS5, RNASEK, PAG1, RAB3IP, SIGIRR, ME1, KDELR3, KATNIP, TPK1, KCNB1, VSX2, R3HCC1L, NFRKB, SLC35A1,
ADSS2, KCNC4, C14H12orf43, POGLUT3, ECHDC3, DSCAML1, FAM89A, GLI4, SETD9, CELSR3, LRRC3C, SCAF1, RIMKLA, SLC2A13, BLTP3B, UPP1, WNT9B, FMO5, DUOX2, C4H1orf162, NDUFS1, TMEM243, WHAMM, NUP35, TTC5,
DAZAP1, GAREM2, PEX2, SOD2, SRP68, MICALL1, LOC110258900, ATP1A3, GADD45G, S100A12, LOC100520991, B4GALNT2, ROGDI, SFT2D2, SCN5A, UTP3, BRPF3, C8G, UTF1, TRIM66, HACL1, LIMK1, HEYL, SLC13A4, TMED3,
EIF1AD, CNPY3, GGACT, RWDD1, RBM18, PEF1, SLTM, A0A5G2QK97_PIG, E2F6, LOC100524508, ABITRAM, DHRS1, ssc-miR-2366, CSF2, ABTB3, PSMC6, F5, DDX55, FGD5, PFAS, CHGB, CEP76, NPY1R, PITX2, LIN7A,
ADAMTSL4, RAB35, IL1RAPL2, NEXMIF, SLC29A4, CDADC1, GCKR, LRWD1, SELENOS, SLC18B1, DPF1, MIR378-1, RMC1, ETV3, FOXD4, P3H3, CCDC33, NEFM, SPHK1, TACO1, MYLIP, FAS, LOC100738412, LOC100624086, BAIAP2L2,
CYTL1, ENTREP3, LOC100510975, SHROOM2, FANCG, METAP1, ISM2, RASA3, ssc-miR-155-3p, ELP1, HAND1, UBE2D4, SNX25, RNASEH1, CIMAP1B, KCTD11, FHIP2B, FDXACB1, SOX11, DZIP3, NEDD9, MKRN2, CXCL10, SLC22A3, SMIM19,
TTF1, COMMD2, JPH2, NEMP2, THAP3, DTWD1, WWC1, RGSL1, QRFPR, AGAP2, GP2, SOSTDC1, KCTD6, MTCL1, SVOP, IZUMO2, POMT1, SLC52A3, GREB1L, BAX, LMTK2, SH3BP5, MFAP3L, NEURL1B, GJA5,
RAB27A, GSTO1, MAU2, CCM2, NELFB, TFIP11, MTERF2, TYW5, SYNM, WDR76, NUDT17, LHFPL1, CDC25A, MAT2B, ARHGDIB, CD3D, PDZRN3, ZNF792, IGSF9, SUPT6H, SEC22A, RARS1, BRINP2, PTGES3, SGSM2,
CDR2L, ERCC6, KRT18, RNF20, FAM177B, TTC23, DENND4B, APAF1, GEM, COMTD1, SNRPC, HIBCH, SYNDIG1L, USP18, CLVS2, ADGRG5, RABAC1, ZNF697, LACTB2, LOC100521140, LLPH, TANGO2, ALDH5A1, SLITRK3, GARIN5A,
MCAM, KCNJ9, RBM7, COASY, PERP, XIRP2, KCNU1, EML3, NSRP1, CCDC15, EXPH5, LPCAT2, FBXO41, SEC31B, DTNBP1, ATXN7L2, LCN6, CEP135, PRPS2, BNIP1, CLCN5, TRIM62, RGS2, SEZ6L, WDHD1,
LOC100513863, SLC35A2, NOL4, EGLN2, ACTA1, CFAP58, ARHGEF15, MYCT1, UNC45A, A0A287BDN8_PIG, ADAMTS2, LPCAT1, HID1, EMC8, ROR1, KIRREL3, OTUD7B, EXOSC4, SLC16A6, ssc-miR-19b, IL1A, DENND2C, APTX, TRHDE, CELA2,
PGM2, CHCHD4, PROK1, CCL8, ZER1, RECQL, SCMH1, LSM3, DOLK, DOP1B, ME3, IRGQ, MYH7B, LFNG, CARMIL1, TEX9, MITD1, LRRIQ1, B3GLCT, EARS2, GRIP1, TCAP, LTV1, CCDC12, EXTL2,
GPT, PEX6, RAPGEF4, AKT2, RAB11FIP3, TKTL2, MTRR, CD44, RNF214, DISC1, RTN4RL1, AGTR1, SNUPN, NAGPA, ISX, ALDH16A1, MIR100, KATNB1, FHIP1B, LOC100517649, JAM2, C2CD2L, UBIAD1, CPSF4, CEBPA,
ZFHX4, STK32C, CACNA1D, SH2D6, C1D, GNPAT, GAS6, CNTNAP5, NPLOC4, POLE3, RBBP9, TBC1D22A, NACAD, ANKRD42, C1orf112, NOL10, MAFF, SERAC1, SEMA3E, ACVRL1, FAM221B, THBS3, PARD6B, GCNT1, NSD2,
PRDM8, LRRC8C, WNT1, RIN3, TGM3, FIGN, RUNX1, I3LND9_PIG, PLCXD3, STX1B, MBD1, RCHY1, AP5S1, DUSP2, PLPP6, GSDME, NEURL4, SLC35D2, TAGAP, LOC100524873, NR2C2AP, MIR652, TRAP1, HENMT1, CRTAP,
PHF12, ADPRM, FAM117B, PLXDC1, KIF2C, C12orf49, TUB, PLIN3, LOC100152873, PWWP3A, GAD2, YBX2, INO80E, AFG1L, PCSK2, DDRGK1, ARMC7, CDC123, GRM3, BLOC1S6, BMP1, SPACA4, KIAA0754, SPAG5, PRKCH,
GSE1, USP13, PLK2, CTSZ, I3LA07_PIG, WSCD2, DIAPH3, LOC100524855, CNR1, SPRY3, STEAP4, SEC14L2, TMEM109, ZNF655, PPP2R5B, CTNNBL1, GCC2, SHE, CLASRP, ACE2, ACAT1, SERTAD1, CYB5D2, ZMAT3, SNX33,
CSK, SUV39H1, DACH1, TRPV5, CMTR2, ACOX2, MEGF11, PCSK4, QPRT, BDH2, USP49, URB2, AGAP3, CHM, PRDM6, BHLHA9, NXT1, ACER2, NFATC2IP, ERICH3, ITGA2, LOC100157391, METTL5, OTC, MYO1B,
PDP2, PTPN7, TSPAN6, ZSWIM8, CD2BP2, EPHB2, PPP1R9B, COG1, SGPP2, RUNDC3A, SLC5A9, PPFIBP1, SMPD3, USP28, GRIN2A, ALG12, SLC25A25, NTPCR, LOC110258855, ZNF518A, TEX10, IL18R1, TAX1BP3, NUP107, ID1,
PHLPP2, ZNF787, PARVG, RTN4IP1, HYOU1, NOPCHAP1, LZTS1, NIT1, MSRB3, FSTL5, ZNF449, EGFR, TOMM7, PPIP5K1, ASB13, TIMM8B, RRP1B, PTGER3, SH3PXD2A, HELLS, SOST, SEMA3A, FBXL6, SWT1, PLCH2,
LRIF1, OR51E2, MRC1, PUS3, KLF5, FAM184B, LOC100156119, DHX30, TLE1, CWC15, SLC19A2, ARHGAP15, BPIFA1, MIR411, TINF2, KDM8, WASHC1, DDX52, DBNL, FGG, PHF10, ACSL6, RUNX1T1, SHARPIN, ADAM15,
CUEDC1, LOC100737113, MIR30D, PLEKHG2, SLC12A9, TRABD, GORAB, LEPROTL1, SLC6A12, SPCS3, SMAD3, VIPR1, GTPBP2, CCDC177, ABCB6, ODAD4, FBXO7, AMMECR1, RXYLT1, CD8A, TBXAS1, PWP1, GPR85, PECAM1, FAM78A,
POLR3C, LOC100627167, AIFM3, F1S975_PIG, RHBDF1, P4HA3, CASP10, ADARB1, GABRA1, DNAJB14, AP3B2, TNNI1, SLC35F2, NRARP, CTBP2, ARHGEF40, SEC16B, ENGASE, METTL25B, LAMA3, FNDC4, SIRAL2, NDUFB4, CPNE4, WFDC5,
POLR3GL, GPATCH1, EIF4E2, LBP, ITPKC, LETM2, TTC9B, VRK2, ZNF514, MRPL19, NFKBIE, CLC, SERINC2, UPF2, BLM, NME3, LOC100158011, DTX3, PBDC1, NCBP2, RGR, UACA, PDIA5, HAMP, CEACAM16,
GMPS, ZNF641, JADE3, IRF2BP1, CLEC14A, OR10A4, FEM1C, DDX47, NLRP3, LOC100624136, A0A5G2RFA1_PIG, STIM2, PEX14, ELL, ITFG2, P2RY10, GLRB, ADAP2, C4orf33, SLC2A11, SPOCK3, STK25, GZMM, PRR15, BRMS1L,
ZNF45, RALYL, CCT8L2, HYKK, CPT2, TUBGCP2, TAF12, SCNM1, VCF1, SRM, SPG21, OTUD6B, SLC35A3, HMX3, DDX20, RBM22, FGF21, CALY, LOC100153094, CMSS1, MYLK, NOLC1, PTPDC1, ABCA3, DRD2,
GJA9, FHL2, ELMOD3, DISP2, C12orf66, OTULIN, TOP2A, SLC75A1, AGPAT2, MICALL2, CDC34, NCF4, TBATA, CD72, MTM1, SEMA3B, MTHFD2, DNHD1, FAM234A, DNAJA3, SPRY2, BUD23, SPINT2, CARHSP1, PRDM5,
FOXF2, HAX1, CSPG4, RNF123, ILKAP, SCN2B, SUGCT, MIMS2, TBX3, DPY19L4, TST, IRAK1BP1, CCDC107, LOC100736569, TUBA8, SIRT7, RMP64, RASSF10, TAMALIN, TGFB1, PPP3R1, CASP9, TMEM201, ACADM, SOCS7,
MMP24, RBM27, STRA6, BCAS4, FRZB, SPRED2, C15orf39, RITA1, RHNO1, KCNMB2, SLC5A8, KLHL14, HRH1, GFER, MNMIP1, SPATA18, PENK, TRAF2, UCP3, MID2, ATP8B1, CHADL, DNAJB3, RMDN2, MATN2,
TMEM184A, CD37, ARHGAP45, SSU72, CIZ1, ZNF516, KLHL1, TSPO, MAFK, SDC1, NRIP3, VWF, ITM2A, GON7, ITGB1, ssc-miR-365-3p, PTPRJ, MYO1G, RAB7B, DLGAP1, MRPL43, RNF44, NSUN2, GSPT2, HEXIM1,
LOC100155138, SMG6, CFAP157, RPL22, SCUBE3, CNKSR2, HSPA14, DARS2, LPIN1, WDR62, MRPS24, RNF122, IGF2BP1, TCHP, LOC100514009, IKBKB, NDUFA10, DZIP1L, CPXM1, RARS2, GALNS, SLC5A2, PIEZO2, MSH5, STUM,
VDR, UNCX, TCAIM, FAM161B, TBC1D2B, FAM149A, ZNF395, GLI1, USB1, LCOR, SPAG8, KIF20B, ACADS, CARD10, LOC100521877, MRPS7, RCCD1, PMS2, LEMD2, SNRPE, INA, HOXD4, SDR42E1, TNNT2, ADPGK,
SF3B6, AHSG, PNPLA8, UTP6, RHOBTB3, CYBC1, EMG1, NDOR1, TREM2, RHBDL1, LIMS2, TLE3, ATG9B, C14orf119, KIF27, SIX6, RADX, BMP6, DDN, ATOH8, GH1, COL12A1, ARHGEF11, PHF7, RAD51B,
TRMO, ARL6, IFFO2, IL25, DIPK2B, TMEM213, PDE1B, GOLT1B, BAG1, USF2, CNTN3, FZD10, C3H2orf42, REEP6, ZNF582, WNK2, LOC100157508, TDRD12, BEST1, KCNMB3, YIF1B, APBA2, C12orf65, LOC110259104, FAR2,
RRH, SDF2L1, PEX11A, TLE2, VAT1L, A0A5G2QQM5_PIG, TSR2, THBS2, LOC100623999, RHCE, SEMA3G, PXYLP1, EIF2D, CCN3, AKIRIN2, PRXL2C, MIS18BP1, POLR1D, BBS12, TMEM44, TNFSF12, RSPO2, GPC3, CD79A, SRRD,
LOC100737069, TMEM130, PPIL1, POLR1A, TNFRSF19, TTPAL, XRCC3, SGSM3, CHRDL2, LOC100519710, AK2, SLC9A1, TUBGCP3, TLR9, BAZ1A, POLR3E, PER1, KIFC3, TIAM1, C4orf46, MRPL28, MGAT5B, ZMAT5, MIR187, MMP7,
RPL35, TBX4, CACNA1E, EYA2, USP21, AAAS, MRE11, DGKE, CLDN18, TCF15, KMT2D, OXT, PRSS16, RFC5, CRYGN, TARBP2, EXOG, PRKAR1B, WBP2, SKAP2, SYMPK, PTGFRN, PTPN5, MRAP2, CEP131,
INTS6L, B3GAT2, RFC4, REC8, IGFBP6, SETDB1, NPTXR, ENSA, UCP2, MRM1, PPP1R1A, PHKB, RAB11FIP5, LOC100154042, ADGRD1, TMED5, NOC3L, DNAJC5B, FUBP3, CA13, ADHFE1, EIF2AK3, CEP63, MIR99B, SH2B1,
CTNNBIP1, RAP1GAP, TLL1, TRAPPC14, FECH, GPRIN1, SYT9, NUDT16, ZNF346, SPNS1, NUBP2, PI15, PRDM15, FKBP3, RASGEF1B, VSIG10L, CIBAR1, SIK1, SMTN, CMAH, CNST, PPTC7, ABL2, SNRPD2, MASTL,
CATSPERG, MYT1L, ATXN7L1, MVP, SLC66A2, CINP, CASP3, NR0B1, TUSC1, ABCA7, LOC100736743, PPP5C, GNRHR2, ITGA8, SYTL5, FBXO25, FGF23, EXOSC2, PSMG4, UROD, TRIM15, BEND4, FFAR4, TNFRSF18, SFRP5,
SFI1, HOXA4, CLCF1, PLCH1, PALB2, MAP3K21, SIDT1, CHN1, SERPINA3-2, ABCA1, CDON, HNMT, UBE3A, PLD4, KRT15, RPS19, ABCG1, SNTB2, FCGR1A, ZNF711, C11orf80, PAK6, PRPF40B, TBCB, MRPS34,
NKAP, ADAMTS15, SPSB3, CSTF2, MCHR1, TRIB1, GSKIP, CCDC81, NLRC3, USP36, CGNL1, SFTA2, CNGA3, TSTD2, TRIM3, NRIP2, MSI1, TFPT, CTDP1, CHRNA9, TRIM13, TMEM183A, RPS23, ZNF740, TRAF4,
LOC100152206, TMEM39A, NOL6, PSMD6, AMDHD2, ISLR, PDZRN4, TLL2, NUP42, MFGE8, ACOT9, CRISPLD2, ITIH4, CAVIN2, IVL, AACS, ADAM28, PRSS56, C9orf135, LOC100512945, AP2S1, REEP1, CHRNB1, AMBP, NUP54,
LOC100523076, UNC13D, LAMA1, NEFL, TCF23, RAB26, ZDHHC7, TTC39B, ERCC4, GPR161, ZNHIT6, NUDCD3, GTF3A, GRID1, GSS, CERS6, MTG1, NDUFB9, ZSCAN20, C2orf73, PXDC1, TMEM178A, FAM3A, IKBIP, PUS7,
MYPOP, SLC44A3, FUOM, A0A287B4H3_PIG, F1SFT7_PIG, TBC1D8B, P2RY13, PPP2R3A, LOC100513868, HOXB3, IFI35, TMEM255B, SP7, UPTI, KAZN, CDK15, NR1D1, MFAP5, GPRASP2, SLC9A2, RABGGTA, SLC39A6, IL17RB, RNF114, CCR5,
KIAA1958, TRIAP1, HFM1, SETD1B, A0A5G2QZE0_PIG, CHCHD5, PFDN6, DHRS4, ARHGAP6, SLC25A16, PKIB, HBE1, SLC35F5, SMURF1, CCDC14, ADPRS, SIX2, HTR2C, KIAA1549L, STEAP3, TSPAN13, FAM149B1, ARHGAP25, MIR106A, F12,
FAM184A, NALF2, COL14A1, SCART1, PTCRA, COPS9, CYSRT1, RAB13, PPM1J, TRDN, LOC100513259, EDEM2, SLX4, ECD, PMS1, MRPL10, CORO1A, POLL, IL13RA1, CDPF1, TRNAU1AP, COL8A1, CRYL1, CAPRIN1, LRFN3,
ENTR1, CCNE1, FKBP4, PNOC, LIG4, LHFPL7, RPL26L1, MAPK8IP3, PHB2, SLC4A3, HSF2, GIMAP6, LOC100154757, RAP2C, SLC60A2, PARP12, LAMB1, SLCO2A1, L3MBTL2, SLC25A22, LOC100522225, ZC2HC1A, DELE1, GRB10, HEATR1,
NDUFB11, ARHGEF1, MMD, ZCCHC4, DMAP1, E2F5, WDR33, LOC100516084, AKAP12, MLX, AGTR2, MEIS3, MAP9, ENTREP2, NDUFA8, ASPH, DNAJC12, HNF1A, MAIP1, CLDN23, DPP4, ZNF235, LOC100157785, LNPK, PLIN4,
LDLRAD1, VIPAS39, INTS5, BCL11B, RRP9, MXD4, PRAP1, MROH6, MRPS14, LOC100739499, TMEM222, JAG2, TXNDC5, COX10, FAM181B, DPF2, PRPF31, FIGLA, EPHA8, TP53I13, L3MBTL3, SLC25A33, ATXN2L, P2RY6, NANOS1,
LOC100511639, CDH7, UBN1, PLK1, BLMH, C6H19orf18, GRP, LIF, TADA1, PSEN2, MTHFD1L, STRBP, I3LFU3_PIG, MIR34A, ssc-miR-92a, TAF3, KBTBD8, FOXB1, MAST2, LOC100622424, CCNYL1, LOC100152940, NADK2, LYSMD4, MYH14,
CENPW, LRP12, SLC4A1AP, K7GSB8_PIG, SLC47A2, AK1, ACOX3, ZAN, PLAAT3, SEC61G, SLC11A1, GPR108, OLFML2A, NKG7, HEY1, RNF222, KLHL33, A0A286ZW56_PIG, GLT8D2, LOC100626318, STK32A, GPSM3, AATF, FMO1, PRDM1,
CUTC, RANGRF, BCAP29, DNAAF8, PSMA5, PLEKHA2, DNTTIP1, SLC26A5, HECA, ATP10A, LOC102164650, XPNPEP3, MRPS2, DMRT1, SLC52A2, INO80B, GAS2, DAZL, NECTIN1, RASIP1, TAMM41, BCDIN3D, EXOC6, THAP4, TRMT10B,
MIR504, MDK, SPINK4, CD248, CDK11, SLC1A1, PXDN, FIG4, OXSM, ABCC1, PLS1, ARL9, ALG5, IGSF21, IFT22, TTC21B, MMD2, MAGOHB, LRP3, BOK, VIL1, LRRC24, MYH7, SOCS6, PLA2G1B,
LMO4-2, BMPER, WDR54, DNALI1, TMEM25, ETV1, ANKFN1, BBS4, SUN1, DRC10, DNAH12, GALNT9, SNRPD3, ABHD14A, LOC100518330, TRIM72, PIANP, ACBD6, ARRDC3, LOC100739490, CCL19, LRRC32, PDE9A, MTFMT, SLA-DMB,
FBXO39, TTC8, ACSM5, COL4A4, MAGI1, RASSF5, IL10RA, PDZD7, C3orf18, PIGV, LOC100525053, RRM2, FRG1, ISG20L2, TNNI3, ZSCAN12, GRAMD4, EDAR, NTN5, PKD2L1, GHRHR, PRR19, PRMT9, TMEM129, STRIP1,
NIBAN2, DCP1B, PIK3R4, ANKZF1, YKT6, FAIM, IYD, OR6V1, UTS2, HSF1, DLK2, POLDIP2, IRAG2, KCNG4, EPHA7, LDB2, LOC100624109-2, ANKRD13B, MPHOSPH8, IGFBP4, NGB, TENM3, ADRB1, KPNA5, PALM2AKAP2,
CD200, TBCE, AFG2B, MORN2, F10, CACNA2D2, FOXI2, KIAA1143, DCAF13, MRPL13, HKDC1, SLC25A24, SLCO5A1, TGM2, RIMBP2, PPP1R3G, MED25, TTC39A, LRRCC1, BID, GABBR2, PKNOX2, PLAC8, THTPA, CHFR,
EMC9, SLC27A3, DUSP19, OTOS, SH3RF1, SEC61B, BAG4, SPICE1, DOLPP1, RBM24, PPOX, NELL2, ZSWIM9, CEP290, MTX1, SDSL, LRP2, GALE, ZNF624, CRNN, TMEM234, MED7, SHISAL1, PPM1M, SMS,
LOC100153240, TXLNB, NPW, MIR212, ADAT2, NT5M, BET1, NEDD8, NMRAL1, CXorf21, SMAD7, POU6F1, WDR24, LRRC18, ELF4, NAALADL2, LITAF, MARK1, TRAF3IP2, DLEU7, TMEM131L, ONECUT2, MCUR1, CHI3L1, UFSP2,
SEMA4G, FAM124A, VGLL4, ENG, ESRRG, ALKBH4, TYMS, NAA38, PABPN1L, WNT5B, PARVB, ZNF777, SSTR1, GATA5, FAM178B, LOC102158693, FN3KRP, KCND3, PAEP, TMEM158, MMP14, WDCP, SSRP1, AEN, SORCS2,
ALX1, PEAR1, NME2, LOC100157987, ZNF7, GRK7, PIM1, IRF1, ACAD10, KLHDC9, ASXL3, LOC100158167, XKR4, C7orf50, SIM2, RADIL, CAMKK1, NDUFB5, RCC1L, DGKD, MRTFA, ZC3H4, GRIK2, CLEC3B, NKX6-1,
BTBD19, MEPCE, RMND1, SLC16A13, NRXN1, RXRG, NCCRP1, SKOR2, GLI2, CNTN5, CISD3, S100A14, ssc-miR-708-5p, COLEC10, RAD17, HCLS1, ZFYVE26, KCNJ16, TMEM150C, LMNB2, CEP170B, NDE1, TBC1D1, ITGAM, TNK2,
NFKB1, ANAPC10, RPRD1A, LOC100153719, TRAPPC13, DNMBP, EDNRA, TPD52L1, LOC100520329, POLR3B, MBD6, BBS7, TRAPPC2B, MLH3, SPRTN, ZCRB1, TMEM62, DNMT3B, PRRC2B, ZNF215, IL1R1, TOPORS, MAGEB18, CHAD, HINT3,
JMJD7, BCAM, EXOSC3, SNX11, RTTN, KIAA0513, TMEM229A, LYN, LHX6, KLHDC4, LRSAM1, TRIM68, PLIN2, ZMYND10, F1RWE6_PIG, WIPI1, TCF21, PANX1, RECQL5, SOD3, ZNF18, SPRYD4, ARMH4, LOC110258722, TDP2,
WDR46, CHPF, HCK, SLC12A7, CUL4B, HSD3B1, EIF2B2, GPR173, ASTN2, MIR218-1, GBP2, RGS12, DYRK1B, EXT1, PTH1R, XRCC6, CDYL, SKIL, RTRAF, HMCES, DIO2, GLA, DCDC2, LOC100512174, UBE2B,
PIPOX, LOC100737912, RAD52, SLC16A9, GDF2, BICD2, VWA1, SLC49A3, BLTP2, SGCA, MRPL50, PNPLA2, A0A5G2QZ01_PIG, REG4, WDR91, ANAPC11, TMEM106A, A1CF, HMX1, MCF2, GUSB, FXYD5, C17orf80, A0A287B6P1_PIG, BCL7B,
RAD18, TTLL12, PARVA, ZNF484, LOC110260678, ITGB4, ITGBL1, RASGRP1, NLRP7, CLPTM1L, KRT10, MYBBP1A, SNX24, LSR, PCLAF, TMEM139, PKP1, CCAR2, GRHL2, AKAP7, DSG1, AKR7A2, THNSL1, GFM1, AP5M1,
ABCG8, CYP21A1, SLC66A1, LOC100124654, NAPB, MINDY3, MAP3K9, CYP2D6, MESP1, GRIA1, PRIM1, TMEM230, FPGS, GMCL1, SLC26A2, RFC1, WDFY4, CMPK2, BFSP1, MRPS35, GATA2, MIER1, PARD6G, PPP1R12C, TUFM
